EPHA3
Homo sapiens, miEAA, NPInter mature

microRNAs (27):
hsa-miR-4299, hsa-miR-548h-5p, hsa-miR-362-3p, hsa-miR-4311, hsa-miR-487b-3p, hsa-miR-1267, hsa-miR-100-3p, hsa-miR-99a-3p, hsa-miR-646, hsa-miR-559, hsa-miR-578, hsa-miR-4252, hsa-miR-3143, hsa-miR-1179, hsa-miR-548b-3p, hsa-miR-548w, hsa-miR-548c-3p, hsa-miR-219a-2-3p, hsa-miR-555, hsa-miR-335-3p, hsa-miR-548a-5p, hsa-miR-548d-3p, hsa-miR-142-3p, hsa-miR-329-3p, hsa-miR-548i,
hsa-miR-1265, hsa-miR-548j-5p
